GATOR1 complex binding
Xenopus tropicalis, Gene Ontology annotations

Binding to a GATOR1 complex.

Identifier: GO:0106080
Parent terms: is a protein-containing complex binding
Aspect: molecular function
Evidence codes: ISS sequence or structural similarity

Genes annotated directly (1):
- prmt1 (protein arginine methyltransferase 1): enables, ISS
